Disease: social phobia
Species: Homo sapiens
Database: Rat Genome Database disease ontology annotations
Description: A phobic disorder that involves social anxiety occurring only in specific public or social situations, interactions with others or being evaluated or scrutinized by other people.
Identifier: DOID:11257
Synonyms: social anxiety disorder; social anxiety disorders; social evaluation fear; social evaluation phobia; social phobias; sociophobia
Parent terms: is a phobic disorder
Evidence codes: IAGP association of genotype and phenotype

Genes annotated directly (1):
- CNTNAP2 (contactin associated protein 2): susceptibility, IAGP PMID:21193173
